VRK3 (VRK serine/threonine kinase 3)
Homo sapiens, KEA3, GTEx.coexp library

Content: genes co-expressed with the kinase across GTEx samples

Co-expressed genes (300):
ABHD1, ACR, ACRBP, ACRV1, ACSBG2, ACTL10, ACTL7A, ACTL7B, ACTL9, ACTRT2, ACTRT3, ADAD1, ADAM29, ADAM30, ADIG, AGBL5, AKAP3, AKAP4, ALKBH7, ANKMY1, ARMC12, AXDND1, BANF2, BOD1L2, BPIFA3,
BTG4, C10orf62, C11orf65, C12orf42, C16orf82, C16orf90, C16orf95, C16orf96, C1orf167, C1orf56, C20orf141, C2orf42, C3orf22, C9orf43, CABYR, CALR3, CASC16, CATSPER4, CATSPERD, CATSPERG, CATSPERT, CATSPERZ, CBY2, CCDC116, CCDC136,
CCDC157, CCDC158, CCDC182, CCDC185, CCDC196, CCDC27, CCDC42, CCDC54, CCDC70, CCDC87, CCER1, CCIN, CCT8L2, CDIPTOSP, CEP295NL, CFAP184, CFAP97D1, CHCT1, CIMIP2A, CIMIP4, CLPB, CMTM2, COX8C, CPA5, CRISP2,
CSMD2-AS1, CT62, DAB1-AS1, DDI1, DDX20, DEUP1, DNAAF8, DNAJB3P, DNAJB8, DNAJC5B, DRC10, DRC5, DRC7, DRICH1, DSCR8, DYNLRB2, EFCAB6, EQTN, ERICH2, ERICH6, FAM186B, FAM209A, FAM209B, FAM217A, FAM221B,
FAM229A, FAM238A, FANCD2OS, FBXO24, FBXW5, FNDC11, FNDC8, FSCB, FSCN3, FTMT, GABRG3-AS1, GAPDHS, GARIN1B, GARIN3, GARIN5A, GARIN5B, GGN, GK2, GK3, GOLGA2P9, GSG1, GTSF1, GTSF1L, H1-7, HDGFL1,
HMGB4, HSF5, HSPA1L, IGSF11-AS1, IL13, IQCF1, IQCF2, IQCF3, IRAG1-AS1, IRGC, ISG20L2, IZUMO2, IZUMO4, KDM4D, KIF2B, KLHL10, KRT18P55, LEF1-AS1, LEMD1, LINC00347, LINC00635, LINC00658, LINC00851, LINC00927, LINC01095,
LINC01191, LINC01304, LINC01471, LINC02901, LRRC18, LRRC27, LRRC36, LRRC74A, LRWD1, LYZL1, LYZL2, LYZL4, MAEL, MARCHF10, MARCHF11, MISFA, MMEL1, MROH2B, NSUN4, NT5C1B, NUP210L, NUPR2, NUTM1, OAZ3, ODF1,
ODF2, OR2H1, PABPC3, PAOX, PAPOLB, PCSK4, PCYT2, PDCL2, PDHA2, PFN4, PGK2, PHACTR2-AS1, PHF7, PHKG2, PIPSL, PPM1G, PPP1R2B, PRKACG, PRM1, PROCA1, PRR30, PRSS37, PRSS54, PWRN2, RBMXL2,
RFPL3S, RGS22, RGSL1, RNF133, RNF148, RNF151, RNF32, ROPN1, ROPN1B, ROPN1L, RPGRIP1, RPL10L, RSPH6A, SAXO1, SAXO5, SAYSD1, SEPTIN12, SIRPD, SLC9B1, SLFNL1, SMCP, SMG7-AS1, SMKR1, SOFU1, SOX30,
SPACA1, SPACA3, SPACA4, SPACA7, SPATA12, SPATA19, SPATA3, SPATA3-AS1, SPATA31C1, SPATA31C2, SPATA31D1, SPATA31F1, SPATA31G1, SPATA32, SPATA33, SPATA4, SPATA42, SPATA46, SPATC1, SPEM1, SPEM2, SPMAP2, SPMIP4, SPPL2C, SRRM2-AS1,
SRRM5, STPG3, SUN3, SUN5, SYCE3, TBATA, TBC1D21, TBC1D28, TBL2, TCP10L, TCP11, TEKT3, TEKT5, TESMIN, TEX35, TEX38, TEX44, TEX46, TEX51, TEX55, TIMD4, TMCO2, TMCO5A, TMEM210, TMEM239,
TMEM270, TNP1, TPD52L3, TPPP2, TSACC, TSGA13, TSKS, TSPAN16, TTC21A, TTC29, TTLL10, TTLL13, TULP2, TXNDC2, UBL4B, UBQLN3, VWA3B, WBP2NL, YBX2, ZBTB20-AS1, ZC3H11D, ZFAND4, ZMYND10, ZNRF4, ZPBP
